microRNA set: C-C chemokine receptor activity
Species: Homo sapiens
Database: miEAA, miRPathDB GO Molecular function mature

microRNAs (1):
hsa-miR-564
